Organism: Homo sapiens
Source: Harmonizome dataset CM4AI U2OS Cell Map Protein Localization Assemblies
Set type: biological term
Association: protein-biological term associations from integrated AP-MS interactions and IF imaging
Measurement: association by data aggregation

Genes (58):
- ABL2 (ABL proto-oncogene 2, non-receptor tyrosine kinase)
- ANXA2 (annexin A2)
- BAG1 (BAG cochaperone 1)
- BAG3 (BAG cochaperone 3)
- BCL9L (BCL9 like)
- BLTP2 (bridge-like lipid transfer protein family member 2)
- C3orf38 (chromosome 3 open reading frame 38)
- CCDC117 (coiled-coil domain containing 117)
- CDC37 (cell division cycle 37, HSP90 cochaperone)
- CREBBP (CREB binding lysine acetyltransferase)
- DNAJB1 (DnaJ heat shock protein family (Hsp40) member B1)
- DNAJB4 (DnaJ heat shock protein family (Hsp40) member B4)
- DNAJC13 (DnaJ heat shock protein family (Hsp40) member C13)
- DNAJC2 (DnaJ heat shock protein family (Hsp40) member C2)
- DNAJC7 (DnaJ heat shock protein family (Hsp40) member C7)
- DPH2 (diphthamide biosynthesis 2)
- EDRF1 (erythroid differentiation regulatory factor 1)
- EP300 (EP300 lysine acetyltransferase)
- FLYWCH2 (FLYWCH family member 2)
- GMNN (geminin DNA replication inhibitor)
- GSK3B (glycogen synthase kinase 3 beta)
- HDDC3 (HD domain containing 3)
- HMGN5 (high mobility group nucleosome binding domain 5)
- HORMAD2 (HORMA domain containing 2)
- HSF1 (heat shock transcription factor 1)
- HSF2 (heat shock transcription factor 2)
- HSP90AA1 (heat shock protein 90 alpha family class A member 1)
- HSP90AB1 (heat shock protein 90 alpha family class B member 1)
- HSPA2 (heat shock protein family A (Hsp70) member 2)
- HSPA4 (heat shock protein family A (Hsp70) member 4)
- HSPBP1 (HSPA (Hsp70) binding protein 1)
- HSPH1 (heat shock protein family H (Hsp110) member 1)
- IFT122 (intraflagellar transport 122)
- LRIG1 (leucine rich repeats and immunoglobulin like domains 1)
- MAP3K7 (mitogen-activated protein kinase kinase kinase 7)
- MTO1 (mitochondrial tRNA translation optimization 1)
- NR3C2 (nuclear receptor subfamily 3 group C member 2)
- NUP42 (nucleoporin 42)
- PLCB2 (phospholipase C beta 2)
- POLD2 (DNA polymerase delta 2, accessory subunit)
- RUNX2 (RUNX family transcription factor 2)
- SCRN1 (secernin 1)
- SF1 (splicing factor 1)
- SKI (SKI proto-oncogene)
- SKIL (SKI like proto-oncogene)
- SLC34A2 (solute carrier family 34 member 2)
- SMAD4 (SMAD family member 4)
- SMAP1 (small ArfGAP 1)
- SNUPN (snurportin 1)
- SPAG1 (sperm associated antigen 1)
- STIP1 (stress induced phosphoprotein 1)
- TBCK (TBC1 domain containing kinase)
- TDRKH (tudor and KH domain containing)
- TPX2 (TPX2 microtubule nucleation factor)
- TUSC2 (tumor suppressor 2, mitochondrial calcium regulator)
- UBAP2 (ubiquitin associated protein 2)
- VPS13B (vacuolar protein sorting 13 homolog B)
- ZNF622 (zinc finger protein 622)

Gene set: Chaperone-mediated protein folding complex
